Phenotype: periocular mesenchyme
Species: Danio rerio
Database: ZFIN single-gene phenotypes, by affected structure or process
Description: Head mesenchyme surrounding the immature eye that  gives rise to specialized structures of the anterior segment of the eye.
Identifier: ZFA:0005572
Parent terms: is a head mesenchyme
Aspect: zebrafish anatomy

Genes whose perturbation gives this phenotype (6):
- cpamd8 (C3 and PZP like alpha-2-macroglobulin domain containing 8): (decreased amount) WT + CRISPR4-cpamd8 + CRISPR5-cpamd8 ZDB-PUB-200422-75
- dio3b (iodothyronine deiodinase 3b): (decreased amount) WT + MO1-dio3b ZDB-PUB-121205-29
- pax2a (paired box 2a): (increased distribution) pax2a<tu29a/tu29a> ZDB-PUB-210919-2
- thraa (thyroid hormone receptor alpha a): (decreased amount) WT + MO2-thraa ZDB-PUB-121205-29; (absent) WT + MO2-thraa ZDB-PUB-121205-29
- adamtsl4 (ADAMTS like 4): (absent) adamtsl4<ucl6/ucl6> (AB) ZDB-PUB-240620-13
- myoc (myocilin): (decreased amount) myoc<ucl2/+> (AB) ZDB-PUB-210213-9; (absent) myoc<ucl2/ucl2> (AB) ZDB-PUB-210213-9
